LINC02412
Homo sapiens, Enrichr library lncHUB lncRNA Co-Expression

Set type: genes whose expression correlates most with the named gene across public RNA-seq samples
Resource: https://amp.pharm.mssm.edu/lnchub/

Genes (100):
- RNASE11 (ribonuclease A family member 11 (inactive))
- PRDM7 (PR/SET domain 7)
- VAT1 (vesicle amine transport 1)
- MITF (melanocyte inducing transcription factor)
- SGCD (sarcoglycan delta)
- AP1S2 (adaptor related protein complex 1 subunit sigma 2)
- MCOLN3 (mucolipin TRP cation channel 3)
- EMP3 (epithelial membrane protein 3 (MAM blood group))
- NSG1 (neuronal vesicle trafficking associated 1)
- FCRLA (Fc receptor like A)
- RNF14 (ring finger protein 14)
- ST3GAL4 (ST3 beta-galactoside alpha-2,3-sialyltransferase 4)
- ST3GAL6 (ST3 beta-galactoside alpha-2,3-sialyltransferase 6)
- PSEN2 (presenilin 2)
- PLXNC1 (plexin C1)
- CTSA (cathepsin A)
- ANXA5 (annexin A5)
- CRTAP (cartilage associated protein)
- MGARP (mitochondria localized glutamic acid rich protein)
- TRPV2 (transient receptor potential cation channel subfamily V member 2)
- GNRHR (gonadotropin releasing hormone receptor)
- SLC35B4 (solute carrier family 35 member B4)
- CLCN7 (Cl-/H+ antiporter 7)
- CEMP1 (cementum protein 1)
- ZNF106 (zinc finger protein 106)
- BBS5 (Bardet-Biedl syndrome 5)
- TMEM268 (transmembrane protein 268)
- TDRD3 (tudor domain containing 3)
- STX7 (syntaxin 7)
- HOXC12 (homeobox C12)
- NKD2 (NKD inhibitor of Wnt signaling pathway 2)
- SNCA (synuclein alpha)
- OSTM1 (osteoclastogenesis associated transmembrane protein 1)
- SEC22C (SEC22 homolog C, vesicle trafficking protein)
- LYSET (lysosomal enzyme trafficking factor)
- ABCD1 (ATP binding cassette subfamily D member 1)
- ELSPBP1 (epididymal sperm binding protein 1)
- CHCHD6 (coiled-coil-helix-coiled-coil-helix domain containing 6)
- CEP295NL (CEP295 N-terminal like)
- C8orf48 (chromosome 8 open reading frame 48)
- CYP11A1 (cytochrome P450 family 11 subfamily A member 1)
- PLBD2 (phospholipase B domain containing 2)
- RASSF3 (Ras association domain family member 3)
- MLANA (melan-A)
- MIMS2 (mitochondrial inner membrane structural 2)
- NT5DC3 (5'-nucleotidase domain containing 3)
- FBXL7 (F-box and leucine rich repeat protein 7)
- MINAR1 (membrane integral NOTCH2 associated receptor 1)
- CD63 (CD63 molecule)
- TMEM229B (transmembrane protein 229B)
- LZTS1 (leucine zipper tumor suppressor 1)
- FMN1 (formin 1)
- ZNF280A (zinc finger protein 280A)
- SLC45A2 (solute carrier family 45 member 2)
- GPR143 (G protein-coupled receptor 143)
- CDK2 (cyclin dependent kinase 2)
- NUDT4 (nudix hydrolase 4)
- FAM167B (family with sequence similarity 167 member B)
- HMG20B (high mobility group 20B)
- WHRN (whirlin)
- CYTH3 (cytohesin 3)
- TBC1D20 (TBC1 domain family member 20)
- WIPI1 (WD repeat domain, phosphoinositide interacting 1)
- TWIST1 (twist family bHLH transcription factor 1)
- RHOQ (ras homolog family member Q)
- PIP4P2 (phosphatidylinositol-4,5-bisphosphate 4-phosphatase 2)
- ETV5 (ETS variant transcription factor 5)
- TTC7B (tetratricopeptide repeat domain 7B)
- STKLD1 (serine/threonine kinase like domain containing 1)
- GSTA3 (glutathione S-transferase alpha 3)
- MYO5A (myosin VA)
- ABCB5 (ATP binding cassette subfamily B member 5)
- SGSH (N-sulfoglucosamine sulfohydrolase)
- OR7A5 (olfactory receptor family 7 subfamily A member 5)
- FARP2 (FERM, ARH/RhoGEF and pleckstrin domain protein 2)
- NUDT4B (nudix hydrolase 4B)
- CAPN3 (calpain 3)
- MYEF2 (myelin expression factor 2)
- RENBP (renin binding protein)
- AMDHD2 (amidohydrolase domain containing 2)
- TIGD6 (tigger transposable element derived 6)
- DNAI3 (dynein axonemal intermediate chain 3)
- AMHR2 (anti-Mullerian hormone receptor type 2)
- OR7C1 (olfactory receptor family 7 subfamily C member 1)
- CNIH3 (cornichon family AMPA receptor auxiliary protein 3)
- AEBP1 (AE binding protein 1)
- AHRR (aryl hydrocarbon receptor repressor)
- TRIM51 (tripartite motif-containing 51)
- TRIM63 (tripartite motif containing 63)
- SDCBP (syndecan binding protein)
- PLEKHO2 (pleckstrin homology domain containing O2)
- DEXI (Dexi homolog)
- TBC1D7 (TBC1 domain family member 7)
- SLC24A5 (solute carrier family 24 member 5)
- LRPAP1 (LDL receptor related protein associated protein 1)
- TYR (tyrosinase)
- USP51 (ubiquitin specific peptidase 51)
- SOX10 (SRY-box transcription factor 10)
- BIRC7 (baculoviral IAP repeat containing 7)
- PMEL (premelanosome protein)
